# negative regulation of cartilage development

Organism: Rattus norvegicus
Source: Gene Ontology annotations
Aspect: biological process
Evidence codes: IDA direct assay; IEA electronic annotation; ISO sequence orthology

Any process that decreases the rate, frequency, or extent of cartilage development, the process whose specific outcome is the progression of the cartilage over time, from its formation to the mature structure. Cartilage is a connective tissue dominated by extracellular matrix containing collagen type II and large amounts of proteoglycan, particularly chondroitin sulfate.

Genes annotated directly (5):
- Lep (leptin): involved in, IDA PMID:19876764
- Mir21 (microRNA 21): involved in, ISO
- Rara (retinoic acid receptor, alpha): acts upstream of or within, ISO | involved in, IEA
- Rarb (retinoic acid receptor, beta): acts upstream of or within, ISO | involved in, IEA
- Rarg (retinoic acid receptor, gamma): acts upstream of or within, ISO | involved in, IEA

Genes annotated directly: acts upstream of or within, ISO (6):
Ctsk, Frzb, Idua, Nog, Tgfb2, Wnt9a

Further genes annotated to more specific terms (22):
- Adamts12 (ADAM metallopeptidase with thrombospondin type 1 motif, 12)
- Adamts7 (ADAM metallopeptidase with thrombospondin type 1 motif, 7)
- Bmp4 (bone morphogenetic protein 4)
- Ccn4 (cellular communication network factor 4)
- Chadl (chondroadherin-like)
- Ctnnb1 (catenin beta 1)
- Efemp1 (EGF-like fibulin extracellular matrix protein 1)
- Gdf5 (growth differentiation factor 5)
- Gli2 (GLI family zinc finger 2)
- Grem1 (gremlin 1, DAN family BMP antagonist)
- Ltbp3 (latent transforming growth factor beta binding protein 3)
- Mkx (mohawk homeobox)
- Nkx3-2 (NK3 homeobox 2)
- Nr5a2 (nuclear receptor subfamily 5, group A, member 2)
- Pth (parathyroid hormone)
- Pthlh (parathyroid hormone-like hormone)
- Ptpn11 (protein tyrosine phosphatase, non-receptor type 11)
- Rflna (refilin A)
- Rflnb (refilin B)
- Snai2 (snail family transcriptional repressor 2)
- Sox9 (SRY-box transcription factor 9)
- Tgfbr1 (transforming growth factor, beta receptor 1)

Identifier: GO:0061037
Parent terms: is a negative regulation of developmental process; is a negative regulation of multicellular organismal process; is a regulation of cartilage development
Regulates: negatively regulates cartilage development
Child terms with annotated genes: negative regulation of chondrocyte differentiation (25)
